# entrainment of circadian clock by photoperiod (GO:0043153)

Organism: Mus musculus
Source: miEAA, GO Annotations indirect mature

microRNAs (89):
- mmu-miR-105
- mmu-miR-1195
- mmu-miR-1199-5p
- mmu-miR-122-5p
- mmu-miR-124-3p
- mmu-miR-125a-3p
- mmu-miR-125a-5p
- mmu-miR-125b-5p
- mmu-miR-129-5p
- mmu-miR-138-5p
- mmu-miR-145a-5p
- mmu-miR-149-5p
- mmu-miR-150-5p
- mmu-miR-181a-5p
- mmu-miR-186-5p
- mmu-miR-1894-5p
- mmu-miR-1958
- mmu-miR-19b-3p
- mmu-miR-206-3p
- mmu-miR-208a-5p
- mmu-miR-216b-5p
- mmu-miR-23a-3p
- mmu-miR-23b-3p
- mmu-miR-24-3p
- mmu-miR-290a-5p
- mmu-miR-291a-3p
- mmu-miR-292a-5p
- mmu-miR-294-3p
- mmu-miR-295-3p
- mmu-miR-297b-3p
- mmu-miR-301b-3p
- mmu-miR-302a-3p
- mmu-miR-302b-3p
- mmu-miR-302d-3p
- mmu-miR-3072-3p
- mmu-miR-3087-3p
- mmu-miR-3089-5p
- mmu-miR-30e-5p
- mmu-miR-3102-5p
- mmu-miR-3110-5p
- mmu-miR-329-3p
- mmu-miR-335-3p
- mmu-miR-340-5p
- mmu-miR-342-3p
- mmu-miR-342-5p
- mmu-miR-344d-3p
- mmu-miR-344e-3p
- mmu-miR-3470a
- mmu-miR-362-3p
- mmu-miR-362-5p
- mmu-miR-376c-3p
- mmu-miR-377-3p
- mmu-miR-410-3p
- mmu-miR-448-3p
- mmu-miR-466a-3p
- mmu-miR-466d-3p
- mmu-miR-466d-5p
- mmu-miR-466e-3p
- mmu-miR-466f-3p
- mmu-miR-466i-3p
- mmu-miR-466i-5p
- mmu-miR-466k
- mmu-miR-466l-3p
- mmu-miR-466l-5p
- mmu-miR-466m-3p
- mmu-miR-466n-3p
- mmu-miR-466o-3p
- mmu-miR-467f
- mmu-miR-467g
- mmu-miR-5098
- mmu-miR-5101
- mmu-miR-5125
- mmu-miR-5127
- mmu-miR-5128
- mmu-miR-574-5p
- mmu-miR-669a-3-3p
- mmu-miR-669a-3p
- mmu-miR-669f-3p
- mmu-miR-669i
- mmu-miR-669j
- mmu-miR-669m-3p
- mmu-miR-669n
- mmu-miR-669o-3p
- mmu-miR-692
- mmu-miR-693-3p
- mmu-miR-7a-5p
- mmu-miR-7b-5p
- mmu-miR-876-5p
- mmu-miR-9-5p
